CFAP36 (Homo sapiens): relations recorded in MSigDB transcription factor motif sets

CFAP36 has its expression controlled by ELK1; GABPA; GABPB2.